# mammary gland bud formation

Organism: Mus musculus
Source: Gene Ontology annotations
Aspect: biological process
Evidence codes: IMP mutant phenotype

The morphogenetic process in which a bud forms from the mammary placode. A mammary bud is bulb of epithelial cells that is distinct from the surrounding epidermis.

Genes annotated directly (2):
- Fgf10 (fibroblast growth factor 10): acts upstream of or within, IMP (results in formation of mammary gland) PMID:11782400
- Fgfr2 (fibroblast growth factor receptor 2): acts upstream of or within, IMP (results in formation of mammary gland) PMID:11782400

Identifier: GO:0060615
Parent terms: is a morphogenesis of embryonic epithelium; is a anatomical structure formation involved in morphogenesis; part of mammary gland bud morphogenesis
